absent proximal convoluted tubule brush border
Mus musculus, Mouse Genome Informatics, Mammalian Phenotype annotations of single-gene genotypes

failure to form a brush border of densely packed microvilli on the luminal surface of epithelial cells of the proximal convoluted tubule

Identifier: MP:0011351
Synonyms: absent kidney apical microvillus border; absent kidney apical microvillus striated border; absent kidney brush border; absent kidney brush border microvilli; absent kidney striated border; absent kidney striated border microvilli
Parent terms: is a abnormal proximal convoluted tubule brush border morphology

Genes whose perturbation gives this phenotype (1):
- Tcf21 (transcription factor 21): Tcf21<tm1Jrt>/Tcf21<tm1Jrt> PMID:10572052
